MARK3 (Homo sapiens): relations recorded in curated interaction databases

MARK3 interacts with ACVR2B (BioGRID) [PMID 33961781]; AFDN (BioGRID) [PMID 34079125]; AGL (IntAct/BioGRID) [PMID 32707033]; AGO1 (BioGRID) [PMID 36736316]; AGO2 (BioGRID) [PMID 36736316]; AGO3 (BioGRID) [PMID 36736316]; AGO4 (BioGRID) [PMID 36736316]; AKAP13 (IntAct/BioGRID) [PMID 32707033]; AKR7L (BioGRID) [PMID 33961781]; AKT1S1 (BioGRID) [PMID 29089450]; ALYREF (IntAct/BioGRID) [PMID 25852190]; ANKRD7 (IntAct/HPRD) [PMID 16169070]; APEX1 (BioGRID) [PMID 28986522]; ARF6 (BioGRID) [PMID 34079125]; ARHGEF2 (IntAct/BioGRID) [PMID 29089450, 32707033]; ASB13 (IntAct/BioGRID) [PMID 16169070]; ATP6V0C (IntAct/BioGRID/HPRD) [PMID 16169070]; B3GAT1 (BioGRID) [PMID 34079125]; BCLAF1 (IntAct/BioGRID) [PMID 32707033]; BMI1 (IntAct) [PMID 34316702]; BRD7 (BioGRID) [PMID 30940648]; C11orf52 (BioGRID) [PMID 34079125]; CAPRIN1 (IntAct/BioGRID) [PMID 32707033]; CAPZA1 (IntAct/BioGRID) [PMID 25852190]; CAPZB (IntAct/BioGRID) [PMID 25852190, 35271311].
MARK3 interacts with CASQ2 (IntAct/BioGRID) [PMID 26186194, 28514442, 33961781]; CAV1 (BioGRID) [PMID 34079125]; CDC25C (BioGRID/HPRD) [PMID 9543386, 10557092, 12941695, 15319445, 16968750]; CDC42 (BioGRID) [PMID 31871319]; CDH1 (BioGRID) [PMID 25468996]; CDH19 (BioGRID) [PMID 28514442]; CEP192 (BioGRID) [PMID 24613305]; CEP85L (BioGRID) [PMID 33961781]; CERT1 (IntAct/BioGRID) [PMID 28514442, 33961781]; CFTR (IntAct) [PMID 36012204]; CHGB (IntAct/BioGRID/HPRD) [PMID 16169070]; CKAP5 (BioGRID) [PMID 29089450]; CLASP1 (BioGRID) [PMID 29089450]; CLASP2 (BioGRID) [PMID 29089450, 35271311]; CLDN4 (BioGRID) [PMID 36237976]; CLTB (BioGRID) [PMID 34079125]; CNBP (IntAct/BioGRID) [PMID 25852190]; CPSF3 (IntAct/BioGRID) [PMID 26496610]; CPSF4 (IntAct/HPRD) [PMID 16169070]; CREB1 (IntAct) [PMID 18626018]; CTBP2 (IntAct/BioGRID) [PMID 26496610]; CTNNA1 (BioGRID) [PMID 34079125]; CXADR (BioGRID) [PMID 34079125]; DAPK1 (IntAct/BioGRID) [PMID 32707033]; DDX1 (IntAct/BioGRID) [PMID 32707033].
MARK3 interacts with DDX60L (BioGRID) [PMID 36736316]; DHRS12 (BioGRID) [PMID 36736316]; DIRAS3 (BioGRID) [PMID 34079125]; DLG5 (IntAct/BioGRID) [PMID 25852190, 32707033]; DNAJC5 (BioGRID) [PMID 33957083]; DNAJC5B (BioGRID) [PMID 33957083]; DTNA (BioGRID) [PMID 36736316]; DTNB (BioGRID) [PMID 36736316]; DVL2 (BioGRID) [PMID 36398662]; DYNLL1 (HPRD) [PMID 14760703]; EBAG9 (BioGRID) [PMID 34079125]; ECT2 (BioGRID) [PMID 31586073]; EIF3F (IntAct/BioGRID) [PMID 32707033]; EIF3L (IntAct/BioGRID) [PMID 32707033]; EPB41L4A (BioGRID) [PMID 34079125]; EPHA1 (IntAct/BioGRID) [PMID 35384245]; EPHB2 (IntAct/BioGRID) [PMID 35384245]; ESR1 (IntAct/BioGRID) [PMID 31527615]; ESR2 (BioGRID) [PMID 29509190]; EZR (BioGRID) [PMID 34079125]; FANCF (IntAct/HPRD) [PMID 16169070]; FARS2 (HPRD) [PMID 16169070]; FBXO7 (BioGRID) [PMID 27503909]; FGF13 (BioGRID) [PMID 33961781]; FGFR1 (IntAct/BioGRID) [PMID 35384245].
MARK3 interacts with FLOT1 (BioGRID) [PMID 34079125]; FOS (IntAct) [PMID 20195357]; FUCA1 (BioGRID) [PMID 36736316]; G3BP1 (IntAct/BioGRID) [PMID 32707033]; G3BP2 (IntAct/BioGRID) [PMID 32707033]; GARRE1 (BioGRID) [PMID 29395067]; GJA1 (BioGRID) [PMID 34079125]; GJD3 (BioGRID) [PMID 34079125]; GPSM3 (BioGRID) [PMID 33961781]; GSK3A (BioGRID) [PMID 27684187]; HDAC4 (BioGRID) [PMID 16980613]; HDAC5 (BioGRID) [PMID 16980613]; HDAC7 (BioGRID) [PMID 16980613]; HDLBP (BioGRID) [PMID 36244648]; HEY1 (BioGRID) [PMID 27129302]; HNRNPCL2 (BioGRID) [PMID 33961781]; HNRNPDL (IntAct/BioGRID) [PMID 25852190]; HNRNPL (BioGRID) [PMID 28611215]; HRAS (IntAct/BioGRID) [PMID 30194290, 30442766, 30639242]; HSPA1A (HPRD) [PMID 16306228]; HSPA1B (HPRD) [PMID 16306228]; IKBKB (IntAct) [PMID 17363905]; INPP5D (BioGRID) [PMID 29089450]; KCNJ2 (IntAct) [PMID 32541000]; KIF2A (BioGRID) [PMID 29089450].
MARK3 interacts with KRAS (IntAct/BioGRID) [PMID 30194290, 30442766, 30639242, 34079125]; KSR1 (BioGRID/HPRD) [PMID 11741534, 12941695, 29089450]; LAMP1 (IntAct/BioGRID) [PMID 29568061, 34079125]; LAMP2 (BioGRID) [PMID 34079125]; LAMP3 (BioGRID) [PMID 34079125]; LAMTOR1 (BioGRID) [PMID 34079125]; LCK (BioGRID) [PMID 34079125]; LMAN1 (BioGRID) [PMID 34079125]; LSM14A (IntAct/BioGRID) [PMID 32707033]; LYN (BioGRID) [PMID 34079125]; MAB21L2 (IntAct/BioGRID) [PMID 30833792]; MACC1 (BioGRID) [PMID 33961781]; MACF1 (BioGRID) [PMID 29089450]; MANSC1 (IntAct/BioGRID) [PMID 28514442]; MAP2 (BioGRID) [PMID 12879020]; MAP3K2 (IntAct/BioGRID) [PMID 32707033]; MAP7 (BioGRID) [PMID 29089450]; MAPRE3 (BioGRID) [PMID 29089450]; MAPT (IntAct/BioGRID) [PMID 23666762, 35063084]; MARCKS (BioGRID) [PMID 34079125]; MARK1 (HPRD) [PMID 16306228]; MARK2 (IntAct/BioGRID/HPRD) [PMID 16306228, 19615732, 32707033, 35271311]; MARK4 (IntAct/BioGRID/HPRD) [PMID 16306228, 32707033, 35271311]; MEX3C (BioGRID) [PMID 26471122]; MITF (BioGRID) [PMID 20058232].
MARK3 interacts with MRPS23 (IntAct/BioGRID) [PMID 32707033]; MRPS27 (IntAct/BioGRID) [PMID 32707033]; MTCL1 (IntAct/BioGRID) [PMID 25852190, 32707033]; MTCL2 (IntAct/BioGRID) [PMID 32707033, 33961781]; MYCN (BioGRID) [PMID 35013218]; NOL11 (IntAct) [PMID 16169070]; NRAS (IntAct/BioGRID) [PMID 30194290, 30442766, 30639242]; NRROS (IntAct/BioGRID) [PMID 28514442, 33961781]; NTRK1 (BioGRID) [PMID 25921289]; NTRK2 (IntAct/BioGRID) [PMID 35384245]; NUAK2 (IntAct/BioGRID) [PMID 28514442, 33961781]; OCLN (BioGRID) [PMID 34079125]; PANX1 (BioGRID) [PMID 34079125]; PARD3 (BioGRID) [PMID 34079125]; PARP1 (BioGRID) [PMID 35013556]; PCDHGB4 (IntAct/BioGRID) [PMID 28514442]; PIM1 (IntAct/BioGRID) [PMID 15319445, 26186194, 28514442, 32707033, 33961781]; PKHD1 (BioGRID) [PMID 34079125]; PKP2 (IntAct/BioGRID/HPRD) [PMID 12941695]; PLEKHA4 (BioGRID) [PMID 31091453]; PMPCB (IntAct/BioGRID/HPRD) [PMID 16169070]; PNMA2 (BioGRID) [PMID 33961781]; PNPLA2 (IntAct/BioGRID/HPRD) [PMID 16169070]; POLDIP3 (IntAct/BioGRID) [PMID 32707033]; PPIE (BioGRID) [PMID 27684187].
MARK3 interacts with PPM1B (IntAct) [PMID 12556533]; PPM1G (BioGRID) [PMID 29089450]; PPP2CB (IntAct/BioGRID) [PMID 26496610]; PPP2R1A (BioGRID) [PMID 29089450]; PPP2R2A (BioGRID) [PMID 29089450]; PPP2R2B (BioGRID) [PMID 33961781]; PPP6R2 (BioGRID) [PMID 36736316]; PRKAA1 (BioGRID) [PMID 16306228]; PRKACA (BioGRID) [PMID 33957083]; PRKCQ (IntAct/HPRD) [PMID 8816492, 17363905]; PRKN (BioGRID) [PMID 35256949]; PTGES3 (BioGRID) [PMID 35271311]; PTPN13 (BioGRID) [PMID 29089450]; PTPN14 (BioGRID) [PMID 29089450]; PTPRA (BioGRID) [PMID 32062451]; RAB11A (BioGRID) [PMID 34079125]; RAB2A (BioGRID) [PMID 34079125]; RAB35 (BioGRID) [PMID 34079125]; RAB5A (BioGRID) [PMID 34079125]; RAB9A (BioGRID) [PMID 34079125]; RAC1 (BioGRID) [PMID 31871319]; RAC2 (BioGRID) [PMID 31871319]; RAC3 (BioGRID) [PMID 31871319]; RAF1 (BioGRID) [PMID 36244648]; RASGRF1 (BioGRID) [PMID 9543386].
MARK3 interacts with RC3H1 (BioGRID) [PMID 30209976]; RHOA (BioGRID) [PMID 31871319]; RHOB (BioGRID) [PMID 31871319, 34079125]; RHOC (BioGRID) [PMID 31871319]; RHOD (BioGRID) [PMID 31871319]; RHOF (BioGRID) [PMID 31871319]; RHOG (BioGRID) [PMID 31871319]; RHOH (BioGRID) [PMID 31871319]; RHOJ (BioGRID) [PMID 31871319]; RHOQ (BioGRID) [PMID 31871319]; RHOU (BioGRID) [PMID 31871319]; RHOV (BioGRID) [PMID 31871319]; RND1 (BioGRID) [PMID 31871319]; RND2 (BioGRID) [PMID 31871319]; RND3 (BioGRID) [PMID 31871319]; ROR2 (IntAct/BioGRID) [PMID 35384245]; RPS27A (DIP) [PMID 17726107]; RSF1 (IntAct/BioGRID) [PMID 32707033]; RTCB (IntAct/BioGRID) [PMID 32707033]; RUNDC3A (HPRD) [PMID 16169070]; RYBP (IntAct) [PMID 34316702]; SAAL1 (IntAct/BioGRID/HPRD) [PMID 16169070]; SERPINB4 (IntAct/BioGRID) [PMID 32707033]; SFN (IntAct/BioGRID/HPRD) [PMID 15778465, 16189514, 36736316, 36931259]; SH3PXD2A (BioGRID) [PMID 36736316].
MARK3 interacts with SIK1 (HPRD) [PMID 16306228]; SIK3 (HPRD) [PMID 16306228]; SNTB1 (BioGRID) [PMID 36736316]; SNTB2 (BioGRID) [PMID 36736316]; SOX2 (BioGRID) [PMID 34732716]; STIM1 (BioGRID) [PMID 36736316]; STK11 (HPRD) [PMID 16306228]; STX4 (BioGRID) [PMID 34079125]; STX6 (BioGRID) [PMID 34079125]; STX7 (BioGRID) [PMID 34079125]; STYK1 (IntAct/BioGRID) [PMID 35384245]; TADA2A (BioGRID) [PMID 20508642]; TAF1 (BIND) [PMID 12808131]; TBC1D4 (BioGRID) [PMID 29089450]; TCEA2 (IntAct/BioGRID/HPRD) [PMID 16169070]; TERF2 (BioGRID) [PMID 20811636]; TEX19 (BioGRID) [PMID 33961781]; THRAP3 (IntAct/BioGRID) [PMID 32707033]; TIPARP (BioGRID) [PMID 35439318]; TMCC2 (IntAct/BioGRID) [PMID 28514442, 33961781]; TMEM17 (IntAct/BioGRID) [PMID 26638075]; TMEM74 (BioGRID) [PMID 33961781]; TOMM70 (IntAct) [PMID 32353859, 32511329, 33060197]; TPX2 (BioGRID) [PMID 36736316]; TRAPPC2 (BioGRID) [PMID 35271311].
MARK3 interacts with TRAPPC2B (BioGRID) [PMID 35271311]; TRIM25 (BioGRID) [PMID 29117863]; TRIM67 (BioGRID) [PMID 36215168]; TRIP4 (BioGRID) [PMID 27684187]; TSR1 (IntAct/BioGRID) [PMID 32707033]; TTR (IntAct/BioGRID/HPRD) [PMID 16169070]; UBA52 (DIP) [PMID 17726107]; UBB (DIP) [PMID 17726107]; UBC (IntAct/DIP) [PMID 17726107]; USP21 (IntAct/BioGRID) [PMID 19615732, 22298430]; UTRN (BioGRID) [PMID 35271311, 36736316]; VPS11 (IntAct/BioGRID/HPRD) [PMID 16169070]; XPC (IntAct) [PMID 34591642]; YWHAB (IntAct/BioGRID) [PMID 15324660, 16959763, 17353931, 20642453, 24255178, 28514442 and 6 more]; YWHAE (IntAct/BioGRID/HPRD) [PMID 16306228, 16968750, 17979178, 20642453, 29089450, 32707033 and 3 more]; YWHAG (IntAct/BioGRID/HPRD) [PMID 15324660, 16959763, 17353931, 20642453, 28514442, 29089450 and 5 more]; YWHAH (IntAct/BioGRID) [PMID 14676191, 16959763, 17979178, 20642453, 28514442, 29089450 and 5 more]; YWHAQ (IntAct/BioGRID) [PMID 15161933, 17353931, 20642453, 28514442, 29089450, 32707033 and 4 more]; YWHAZ (IntAct/BioGRID/HPRD) [PMID 14676191, 15161933, 16306228, 16959763, 16968750, 20642453 and 9 more]; ZFPL1 (BioGRID) [PMID 34079125]; ZNF14 (BioGRID) [PMID 35271311]; ZRANB1 (BioGRID) [PMID 35944360].